IDG Drug Targets 2022
Organism: Homo sapiens
Source: Enrichr
Each entry lists protein targets of a drug or compound.

## Silodosin
Genes: ABCB1, ADRA1D, ADRA1B, ADRA1A, KCNH2

## Alfuzosin
Genes: ACHE, SLC22A1, ADRA1D, ADRA1B, ADRA1A

## Methylthioninium Chloride
Genes: APP, GSR, MAPT, MAOB, MAOA, TXNRD1

## Hexamethonium
Genes: CHRND, CHRNA1, CHRNB2, CHRNA4, CHRNB4, CHRNA6, CHRNG, CHRNB1

## Procaine
Genes: CHRND, GRIN3A, CHRNA1, RYR1, SCN10A, HTR3A, CHRNB1

## Pancuronium
Genes: CHRND, CHRNA1, CHRNB2, CHRNA4, CHRNG, CHRNB1

## Homatropine
Genes: CHRM3, CHRM4, CHRM1, CHRM2, CHRM5

## Histamine
Genes: HRH2, HRH1, HRH4, HRH3, TAAR1

## Hydroxycarbamide
Genes: RRM2, CA2, RRM1, CA5A, CA9

## Etoxadrol
Genes: GRIN3A, GRIN2B, GRIN3B, GRIN2A, GRIN2D, GRIN2C, GRIN1

## Iloprost
Genes: PTGFR, PTGER1, TBXA2R, PTGIR, PTGER2, PTGER3, PTGER4, PTGDR

## Colistin
Genes: MC3R, ERBB2, MC5R, MC4R, FYN, EGFR

## Indoramin
Genes: ADRA1D, ADRA2C, DRD4, ADRA1B, ADRA2B, ADRA1A, ADRA2A

## Fludarabine Phosphate
Genes: POLA1, RRM2, RRM1, CA5A, ADORA2A, ADORA3, ADORA1

## Hymecromone
Genes: CA12, MAOB, AKR1B1, HSD17B3, CA9

## Repaglinide
Genes: SLCO1B1, KCNJ11, ABCC8, SLC22A1, ABCC9

## Methylparaben
Genes: CA12, CA2, CA1, CA7, CA9, CA14

## Ketobemidone
Genes: GRIN3A, SIGMAR1, OPRD1, OPRK1, OPRM1

## Ketorolac
Genes: PAK1, AKR1B1, PTGS1, PTGS2, PTGDS, FABP1

## Phenylbutazone
Genes: PTGIS, CYP2C9, NAPRT, FPR1, PTGS1, PTGS2

## Trimetaphan
Genes: CHRNA1, CHRNA3, CHRNB4, CHRNA7, CHRNA10

## Leflunomide
Genes: SLC28A1, MAOA, CYP1A2, SLC6A2, SLC6A3, DHODH

## Levallorphan
Genes: SIGMAR1, ACHE, OPRD1, OPRK1, OPRM1

## Levodopa
Genes: SLC7A5, LCK, ALOX15, DRD1, DRD2, FYN, EGFR

## Cytarabine
Genes: POLA1, POLB, POLE, POLD1, MDM2

## Tramadol
Genes: OPRD1, SLC22A1, OPRK1, OPRM1, SLC6A2, SLC6A4

## Methadone
Genes: GRIN3A, SIGMAR1, OPRD1, OPRK1, CHRNA10, OPRM1, KCNH2

## Lidoflazine
Genes: SCN3A, SCN1A, SLC29A1, SCN2A, KCNH2

## Butenafine
Genes: SIGMAR1, ACHE, CYP2D6, SLC6A2, PGRMC1, SLC6A4, ADRA2A

## Cyproterone Acetate
Genes: AR, OPRM1, ADORA1, PGR, NR3C1

## Etizolam
Genes: GABRA3, GABRA2, GABRB3, GABRB2, GABRA1, GABRA5, GABRG2

## Loprazolam
Genes: GABRA3, GABRA2, GABRB3, GABRA1, GABRA5, GABRG2

## Pilocarpine
Genes: CHRM3, CHRM4, CHRM1, CHRM2, CHRM5

## Lorcainide
Genes: SCN5A, SCN4B, SCN2B, SCN3B, SCN1B

## Mazindol
Genes: SIGMAR1, HRH1, SLC6A2, SLC6A3, SLC6A4

## Medetomidine
Genes: ADRA1D, ADRA2C, ADRA1B, ADRA2B, ADRA1A, ADRA2A

## Oliceridine
Genes: CACNA1C, SCN5A, OPRM1, OPRL1, KCNH2

## Mefloquine
Genes: GLRA1, ABCB1, ADORA2A, HBA1, ADORA1, KCNH2

## Megestrol Acetate
Genes: AR, ABCB1, CYP2C9, PGR, NR3C1

## Memantine
Genes: GRIN3A, GRIN2B, GRIN2A, SLC22A1, HTR3A, GRIN2C, GRIN1

